GO term: sphingomyelin biosynthetic process
Species: Xenopus tropicalis
Database: Gene Ontology annotations
Description: The chemical reactions and pathways resulting in the formation of sphingomyelin, N-acyl-4-sphingenyl-1-O-phosphorylcholine.
Identifier: GO:0006686
Synonyms: sphingomyelin anabolism; sphingomyelin biosynthesis; sphingomyelin formation; sphingomyelin synthesis
Parent terms: is a sphingomyelin metabolic process; is a phospholipid biosynthetic process; is a sphingolipid biosynthetic process
Aspect: biological process
Evidence codes: IBA biological aspect of ancestor

Genes annotated directly (2):
- sgms2 (sphingomyelin synthase 2): involved in, IBA
- sgms1 (sphingomyelin synthase 1): involved in, IBA
